Organism: Mus musculus
Source: Mouse Genome Informatics, Mammalian Phenotype annotations of single-gene genotypes

Genes whose perturbation gives this phenotype (2):
- Rarb (retinoic acid receptor, beta): Rarb<tm1Vgi>/Rarb<tm1Vgi> PMID:15635054
- Wfdc2 (WAP four-disulfide core domain 2): Wfdc2<em1Fcw>/Wfdc2<em1Fcw> PMID:31780266

Phenotype: decreased pulmonary endothelial cell surface
reduced total area of the semipermeable membrane that encloses the cytoplasm of a pulmonary endothelial cell
Identifier: MP:0003182
Synonyms: reduced pulmonary endothelial cell surface
Parent terms: is a abnormal pulmonary endothelial cell surface
